Organism: Homo sapiens
Source: miEAA, miRTarBase mature

microRNAs (144):
hsa-miR-7847-3p, hsa-miR-6797-5p, hsa-miR-4274, hsa-miR-765, hsa-miR-744-5p, hsa-miR-6716-5p, hsa-miR-140-3p, hsa-miR-548h-3p, hsa-miR-3179, hsa-miR-1322, hsa-miR-548z, hsa-miR-3150b-3p, hsa-miR-4693-3p, hsa-miR-511-5p, hsa-miR-4510, hsa-miR-1272, hsa-miR-1236-5p, hsa-miR-185-5p, hsa-miR-2114-5p, hsa-miR-1228-3p, hsa-miR-195-5p, hsa-miR-3619-5p, hsa-miR-199b-3p, hsa-miR-188-3p, hsa-miR-761,
hsa-miR-4765, hsa-miR-5087, hsa-miR-4533, hsa-miR-636, hsa-miR-548ac, hsa-miR-3144-5p, hsa-miR-8085, hsa-miR-892c-5p, hsa-miR-6133, hsa-miR-3191-3p, hsa-miR-4665-5p, hsa-miR-497-5p, hsa-miR-329-3p, hsa-miR-3129-5p, hsa-miR-548e-5p, hsa-miR-1224-5p, hsa-miR-4519, hsa-miR-6838-5p, hsa-miR-4330, hsa-miR-5194, hsa-miR-6766-3p, hsa-miR-3065-3p, hsa-miR-3617-3p, hsa-miR-5192, hsa-miR-3174,
hsa-miR-216a-5p, hsa-miR-1914-3p, hsa-miR-6731-5p, hsa-miR-6870-5p, hsa-miR-496, hsa-miR-4779, hsa-miR-6760-5p, hsa-miR-6890-5p, hsa-miR-218-2-3p, hsa-miR-15a-5p, hsa-miR-6795-5p, hsa-miR-6810-5p, hsa-miR-4525, hsa-miR-758-5p, hsa-miR-5698, hsa-miR-548m, hsa-miR-4688, hsa-miR-4306, hsa-miR-4433a-5p, hsa-miR-6733-5p, hsa-miR-6780b-5p, hsa-miR-584-5p, hsa-miR-4644, hsa-miR-6127, hsa-miR-3165,
hsa-miR-7976, hsa-miR-6858-5p, hsa-miR-8071, hsa-miR-4711-3p, hsa-miR-1253, hsa-miR-6878-5p, hsa-miR-218-5p, hsa-miR-6743-5p, hsa-miR-3915, hsa-miR-147a, hsa-miR-92a-2-5p, hsa-miR-7112-3p, hsa-miR-2110, hsa-miR-3202, hsa-miR-5010-5p, hsa-miR-7111-5p, hsa-miR-4271, hsa-miR-922, hsa-miR-4291, hsa-miR-4723-5p, hsa-miR-1249-5p, hsa-miR-4472, hsa-miR-6515-5p, hsa-miR-4782-3p, hsa-miR-6880-5p,
hsa-miR-627-3p, hsa-miR-625-5p, hsa-miR-6847-5p, hsa-miR-219a-5p, hsa-miR-3153, hsa-miR-4445-5p, hsa-miR-199a-3p, hsa-miR-4257, hsa-miR-15b-5p, hsa-miR-4456, hsa-miR-4438, hsa-miR-6738-5p, hsa-miR-8069, hsa-miR-548bb-3p, hsa-miR-4725-3p, hsa-miR-181b-5p, hsa-miR-362-3p, hsa-miR-4761-5p, hsa-miR-424-5p, hsa-miR-4652-5p, hsa-miR-4447, hsa-miR-138-5p, hsa-miR-508-3p, hsa-miR-4689, hsa-miR-6795-3p,
hsa-miR-6739-5p, hsa-miR-3675-5p, hsa-miR-548d-3p, hsa-miR-6873-5p, hsa-miR-5586-3p, hsa-miR-214-3p, hsa-miR-1275, hsa-miR-6130, hsa-miR-16-5p, hsa-miR-34a-3p, hsa-miR-3121-3p, hsa-miR-604, hsa-miR-96-3p, hsa-miR-6129, hsa-miR-6079, hsa-miR-6818-5p, hsa-miR-6830-3p, hsa-miR-5588-3p, hsa-miR-4784

microRNA set: TMEM189
